# long-chain fatty acid transport

Organism: Homo sapiens
Source: Harmonizome dataset GO Biological Process Annotations 2023
Set type: biological process
Association: gene-biological process associations from curated gene annotations
Measurement: association by literature curation

The directed movement of long-chain fatty acids into, out of or within a cell, or between cells, by means of some agent such as a transporter or pore. A long-chain fatty acid is a fatty acid with a chain length between C13 and C22. (Gene Ontology, GO_0015909)

Genes (24):
ABCD1, ABCD2, ABCD3, ABCD4, ACSL1, ACSL3, APOE, CD36, CPT1A, CPT1B, CPT2, FABP3, FABP4, FABP5, FABP9, MFSD2A, PPARG, RPS6KB1, SLC25A20, SLC27A1, SLC27A2, SLC27A4, SLC27A6, SPX

Link: http://amigo.geneontology.org/amigo/term/GO_0015909
